# thyroid hormone receptor binding

Organism: Mus musculus
Source: miEAA, miRPathDB GO Molecular function mature

microRNAs (12):
- mmu-miR-449a-5p
- mmu-miR-135a-5p
- mmu-miR-511-5p
- mmu-miR-23b-3p
- mmu-miR-532-5p
- mmu-miR-582-5p
- mmu-miR-34a-5p
- mmu-miR-23a-3p
- mmu-miR-135b-5p
- mmu-miR-449c-5p
- mmu-miR-34c-5p
- mmu-miR-449b
